GO term: mesonephros development
Species: Sus scrofa
Database: Gene Ontology annotations
Description: The process whose specific outcome is the progression of the mesonephros over time, from its formation to the mature structure. In mammals, the mesonephros is the second of the three embryonic kidneys to be established and exists only transiently. In lower vertebrates such as fish and amphibia, the mesonephros will form the mature kidney.
Identifier: GO:0001823
Synonyms: Wolffian body development
Parent terms: is a kidney development
Child terms with annotated genes: mesonephric epithelium development (33)
Aspect: biological process
Evidence codes: IEA electronic annotation

Genes annotated directly: involved in, IEA (6):
BMP7, FGF10, LHX1, OSR1, REN, ZBTB16

Further genes annotated to more specific terms (30):
ARG2 BMP2 CER1 CRLF1 FGF1 FOXD1 FOXJ1 GATA3 GDNF GPC3 GREM1 HES1 HS3ST3A1 HS3ST3B1 KIF26B PAX2 PKD1 ROBO2 SFRP1 SLIT2 SMAD2 SMAD5 SMAD6 SMAD7 SOX9
TCF21 TGFB1 TMEM59L WNT11 WT1
